Relations of Homo sapiens SPESP1 in curated interaction databases, through Pathway Commons

SPESP1 interacts with LYN (BioGRID) [PMID 23503679].